proteoglycan catabolic process
Bos taurus, Gene Ontology annotations

The chemical reactions and pathways resulting in the breakdown of proteoglycans, any glycoprotein in which the carbohydrate units are glycosaminoglycans.

Identifier: GO:0030167
Synonyms: proteoglycan breakdown; proteoglycan catabolism; proteoglycan degradation
Parent terms: is a proteoglycan metabolic process; is a glycoprotein catabolic process
Child terms with annotated genes: heparan sulfate proteoglycan catabolic process (11); chondroitin sulfate proteoglycan catabolic process (4); dermatan sulfate proteoglycan catabolic process (3); heparin proteoglycan catabolic process (1); keratan sulfate proteoglycan catabolic process (1)
Aspect: biological process
Evidence codes: IEA electronic annotation

Genes annotated directly (3):
- ADAMTS12 (ADAM metallopeptidase with thrombospondin type 1 motif 12): involved in, IEA
- ADAMTS20 (ADAM metallopeptidase with thrombospondin type 1 motif 20): involved in, IEA
- ADAMTS4 (ADAM metallopeptidase with thrombospondin type 1 motif 4): involved in, IEA

Further genes annotated to more specific terms (16):
- GNS (glucosamine (N-acetyl)-6-sulfatase)
- HPSE (heparanase)
- SGSH (N-sulfoglucosamine sulfohydrolase)
- NAGLU (N-acetyl-alpha-glucosaminidase)
- HYAL1 (hyaluronidase 1)
- HEXA (hexosaminidase subunit alpha)
- GPC1 (glypican 1)
- LOC101904377 (beta-glucuronidase-like)
- GLB1 (galactosidase beta 1)
- SULF1 (sulfatase 1)
- IDS (iduronate 2-sulfatase)
- HYAL4 (hyaluronidase 4)
- SULF2 (sulfatase 2)
- GALNS (galactosamine (N-acetyl)-6-sulfatase)
- HGSNAT (heparan-alpha-glucosaminide N-acetyltransferase)
- IDUA (alpha-L-iduronidase)
